# regulation of release of cytochrome c from mitochondria

Organism: Rattus norvegicus
Source: Gene Ontology annotations
Aspect: biological process
Evidence codes: IBA biological aspect of ancestor; ISO sequence orthology; ISS sequence or structural similarity

Any process that modulates the rate, frequency or extent of release of cytochrome c from mitochondria, the process in which cytochrome c is enabled to move from the mitochondrial intermembrane space into the cytosol, which is an early step in apoptosis and leads to caspase activation.

Genes annotated directly (1):
- Plscr3 (phospholipid scramblase 3): involved in, ISS; IBA; ISO

Further genes annotated to more specific terms (46):
- Bid (BH3 interacting domain death agonist)
- Pla2g6 (phospholipase A2 group VI)
- Triap1 (TP53 regulated inhibitor of apoptosis 1)
- Pam16 (presequence translocase associated motor 16)
- Igf1 (insulin-like growth factor 1)
- Bmf (Bcl2 modifying factor)
- Bcl2l2 (Bcl2-like 2)
- Higd1a (HIG1 hypoxia inducible domain family, member 1A)
- Hspa1b (heat shock protein family A (Hsp70) member 1B)
- Lmna (lamin A/C)
- Wdr35 (WD repeat domain 35)
- Pycard (PYD and CARD domain containing)
- Psmd10 (proteasome 26S subunit, non-ATPase 10)
- Hgf (hepatocyte growth factor)
- Opa1 (OPA1, mitochondrial dynamin like GTPase)
- Nol3 (nucleolar protein 3)
- Bnip3 (BCL2 interacting protein 3)
- Bik (BCL2-interacting killer)
- Hrk (harakiri, BCL2 interacting protein)
- Mfn2 (mitofusin 2)
- Fam162a (family with sequence similarity 162, member A)
- Ppif (peptidylprolyl isomerase F)
- Arrb2 (arrestin, beta 2)
- Bcl2l11 (Bcl2-like 11)
- Akt1 (AKT serine/threonine kinase 1)
- Bcl2l1 (Bcl2-like 1)
- Fxn (frataxin)
- Plaur (plasminogen activator, urokinase receptor)
- Parl (presenilin associated, rhomboid-like)
- Bak1 (BCL2-antagonist/killer 1)
- Pink1 (PTEN induced kinase 1)
- Bax (BCL2 associated X, apoptosis regulator)
- Ghitm (growth hormone inducible transmembrane protein)
- Pmaip1 (phorbol-12-myristate-13-acetate-induced protein 1)
- Mllt11 (MLLT11, transcription factor 7 cofactor)
- Moap1 (modulator of apoptosis 1)
- Gzmk (granzyme K)
- Bbc3 (Bcl-2 binding component 3)
- Tnfsf10 (TNF superfamily member 10)
- Mmp9 (matrix metallopeptidase 9)
- Prkn (parkin RBR E3 ubiquitin protein ligase)
- Hspa1a (heat shock protein family A (Hsp70) member 1A)
- Gpx1 (glutathione peroxidase 1)
- Gper1 (G protein-coupled estrogen receptor 1)
- Bad (BCL2-associated agonist of cell death)
- Tp53 (tumor protein p53)

Identifier: GO:0090199
Parent terms: is a regulation of mitochondrion organization
Regulates: regulates release of cytochrome c from mitochondria
Child terms with annotated genes: positive regulation of release of cytochrome c from mitochondria (24); negative regulation of release of cytochrome c from mitochondria (23)
